Set: thoracic duct
Species: Danio rerio
Database: FishEnrichr library Phenotype GeneRIF
Set type: genes linked to the term through PubMed papers that mention both

Genes (10):
apln, cxcl12a, flt4, hoxc9a, lyve1b, mir126a, prkd1, rasgrp4, stab2, vegfc
